ninein
Homo sapiens, Harmonizome dataset GeneRIF Biological Term Annotations

Set type: biological term
Association: gene-biological term associations from literature-supported statements describing functions of genes
Measurement: association by literature curation

Genes (7):
JAK2, NIN, NINL, ODF2, RTRAF, TCHP, TUBG1
